GO term: interleukin-33-mediated signaling pathway
Species: Sus scrofa
Database: Gene Ontology annotations
Description: The series of molecular signals initiated by interleukin-33 binding to its receptor on the surface of a target cell, and ending with the regulation of a downstream cellular process, e.g. transcription.
Identifier: GO:0038172
Synonyms: IL-33-mediated signaling pathway; IL33 signaling pathway; interleukin-33-mediated signalling pathway
Parent terms: is a cytokine-mediated signaling pathway
Aspect: biological process
Evidence codes: IBA biological aspect of ancestor; IEA electronic annotation

Genes annotated directly (1):
- IL33R (interleukin 33 receptor): involved in, IBA; IEA

Genes annotated directly: involved in, IEA (5):
IL1RAP, IRAK1, IRAK4, MYD88, TRAF6
